Rarb
Mus musculus, miEAA, TransmiR Transcription factors precursor

microRNAs (4):
mmu-mir-101c, mmu-mir-12181, mmu-mir-3088, mmu-mir-7007
